temperature induced dauer formation defective
Caenorhabditis elegans, WormBase phenotype annotations

Animals do not enter dauer at a temperature that induces dauer formation in control animals.

Identifier: WBPhenotype:0000129
Parent terms: is a dauer defective; is a temperature induced dauer formation variant

Genes whose perturbation gives this phenotype (2):
- gck-2 (Mitogen-activated protein kinase kinase kinase kinase): (RNAi) WBPaper00024491
- daf-12 (Nuclear hormone receptor HR3;Nuclear hormone receptor family member daf-12): (RNAi) WBPaper00024491
